# nephrolithiasis

Organism: Mus musculus
Source: Mouse Genome Informatics, Mammalian Phenotype annotations of single-gene genotypes

calculi (stones) occurring in the kidney

Genes whose perturbation gives this phenotype (7):
- Aprt (adenine phosphoribosyl transferase): Aprt<tm1Jat>/Aprt<tm1Jat> PMID:8643571; Aprt<tm1Jat>/Aprt<tm1Jat> PMID:11532086; Aprt<tm1Dwm>/Aprt<tm1Dwm> PMID:8864750; 2 more
- Grhpr (glyoxylate reductase/hydroxypyruvate reductase): Grhpr<Gt(OST383093)Lex>/Grhpr<Gt(OST383093)Lex> PMID:22189945
- Mocos (molybdenum cofactor sulfurase): Mocos<em2(IMPC)Ics>/Mocos<em2(IMPC)Ics> PMID:35372998
- Mocs2 (molybdenum cofactor synthesis 2): Mocs2<tm1(KOMP)Vlcg>/Mocs2<tm1(KOMP)Vlcg> PMID:27138983
- Slc26a1 (solute carrier family 26 (sulfate transporter), member 1): Slc26a1<tm1Mark>/Slc26a1<tm1Mark> PMID:20160351
- Slc2a9 (solute carrier family 2 (facilitated glucose transporter), member 9): Slc2a9<tm1.2Thor>/Slc2a9<tm1.2Thor> PMID:19706426
- Slc3a1 (solute carrier family 3, member 1): Slc3a1<tm1Jat>/Slc3a1<tm1Jat> PMID:19484501

Identifier: MP:0002708
Synonyms: kidney calculi; kidney calculus; kidney stone; kidney stones; nephrolith; renal calculus
Parent terms: is a abnormal kidney morphology; is a abnormal kidney physiology; is a urolithiasis
